# Glycoside hydrolase/deacetylase, beta/alpha-barrel

Organism: Homo sapiens
Source: Harmonizome dataset InterPro Predicted Protein Domain Annotations
Set type: protein domain
Association: protein-protein domain associations by sequence similarity to domain signatures
Measurement: association by computational motif search

Genes (7):
- MAN2A2 (mannosidase alpha class 2A member 2)
- MAN2B1 (mannosidase alpha class 2B member 1)
- MAN2C1 (mannosidase alpha class 2C member 1)
- YDJC (YdjC chitooligosaccharide deacetylase homolog)
- ST6GAL2 (ST6 beta-galactoside alpha-2,6-sialyltransferase 2)
- MAN2B2 (mannosidase alpha class 2B member 2)
- MAN2A1 (mannosidase alpha class 2A member 1)

Link: https://www.ebi.ac.uk/interpro/entry/IPR011330
